formate-tetrahydrofolate ligase activity
Candida albicans SC5314, Gene Ontology annotations

Catalysis of the reaction: ATP + formate + tetrahydrofolate = ADP + phosphate + 10-formyltetrahydrofolate.

Identifier: GO:0004329
Synonyms: 10-formyl-THF synthetase activity
Parent terms: is a ligase activity, forming carbon-nitrogen bonds
Aspect: molecular function
Evidence codes: IEA electronic annotation

Genes annotated directly (1):
- MIS12 (Mis12p): enables, IEA
